Gene set: Entorhinal area, lateral part, layer 2b
Species: Mus musculus (genes given as human orthologs)
Database: Harmonizome dataset Allen Brain Atlas Adult Mouse Brain Tissue Gene Expression Profiles
Set type: tissue
Association: gene-tissue associations by differential expression of gene across tissues
Measurement: gene expression by in situ hybridization

High expression (1401):
SENP8, UIMC1, MACO1, MAPK14, RXRB, BIRC2, MOB1A, UBE2Q1, ATP5F1D, ANKEF1, RIOX2, GPR61, BEND7, VDAC1, PIM2, RBFOX2, TMEM247, STX11, HNRNPUL2, CCDC148, UTP14A, TAF9, MAF1, ANKRD26, GMIP,
CRK, ATP5IF1, STARD7, PIK3AP1, MICU2, DR1, GORASP1, C8orf34, NPM2, BNIP1, MDFIC, EFNA1, PDE6D, ZBTB40, LLGL2, CBX3, FUCA2, CENPB, EPHA3, APEX1, CPPED1, A1CF, CD40LG, MSTN, PRPF6,
FTSJ3, AKIRIN1, LIMA1, MSC, ODAPH, ASGR1, MMADHC, BARX2, OSGIN2, EIF2AK4, SIGLEC9, MAN1B1, DNASE2B, PODNL1, SRP14, PDE11A, MRPL57, COPZ2, SCN4A, ZNF236, SEC16A, MED24, CENPC, FBXW2, ECD,
CDCA2, ARFIP2, PPP4R3B, MYL6, GMPR2, PRRC2B, DSTYK, FCMR, USP30, C1orf116, SLC4A10, DPM2, SP7, DOHH, DHX36, OSBPL10, CHRD, CEP250, SLC35A1, DARS2, IDH3A, HOOK2, SLC52A2, METRNL, ZC3H12A,
SOX12, SLC6A7, KRI1, TMEM38A, DIS3L2, MRPS33, IFT38, BOP1, AASDH, FBXL6, CPT1C, SPATA2L, PTPN23, IRGC, CASP3, TRPC5, NDEL1, MPV17, SH3BP1, LUZP2, TM9SF3, MDC1, GIMAP4, PRLHR, CLRN3,
NR4A2, SLC17A4, STAMBP, PXMP2, ZMAT2, LETM2, MPG, EPS8L3, ARSA, RBCK1, SIX1, KCNN4, STK40, ECSCR, SLC34A2, XPO7, GSTK1, DSC1, C16orf96, SNAPC1, HHIPL2, RNF10, FEM1A, HM13, MEA1,
LCLAT1, PRDM10, RASEF, FAM124A, RHBDF1, ADGRG2, GTF3C1, SAMD4B, PRKAG2, KPNB1, DNAJB12, ATG12, CALHM4, USP13, CDH2, CENPT, JAG2, PTPRG, SKIC8, KDELR1, TOGARAM2, ANAPC16, MTFP1, KRT82, VPS41,
ATP13A3, TUSC1, YPEL1, PTPN6, PARD3B, VPS26A, PSMD3, KCTD14, CCDC22, CREB3, TGFB3, GABPB2, UBN1, CLDN6, ENTR1, THRA, LHFPL1, AMZ2, GCC2, GRPR, ZBTB34, DNAJA3, HMCES, MSL2, PTRH2,
MAPK7, C6orf141, EPG5, KANSL1L, ARFGAP3, ANAPC7, SLC35D3, TEX38, ETS1, DTNB, TPI1, ERICH3, PRSS22, PCDHB14, TPM3, PTGES3L, CDK5RAP3, ABHD16A, SLC9A4, BCDIN3D, PTX3, DSC3, NOTUM, C11orf58, EPB41L1,
RAB43, B3GALT4, HSPA1L, CSTF3, TBCCD1, ZNF771, TCEAL6, PRKAA2, CNBD2, RARG, IL27, MAP2K4, LARP1, NPPC, NAA15, EFL1, USP7, CCDC73, ZC3H11A, RIOK3, EMC2, PSMA5, GSTM2, NOL11, UBL4B,
GJB2, RARS2, ESS2, POC1A, RPL3L, ZNF652, JAZF1, MCEMP1, KIF15, SLC26A8, TSC22D2, SBDS, NEDD8, USP15, MMRN2, H2AC25, EMC4, OCRL, MYO5A, GOLM2, ZNF449, UBA2, TIMM8B, LACTB, DRP2,
PPP2CA, ATG10, OTUB2, PPP1R15B, MDK, PADI6, CLIP2, TOPORS, DHDH, FSTL3, KLHL42, KIF2B, IFT56, CMBL, ZNF319, DDX51, EZH2, BCL2L11, TRIM56, FAM149B1, EDAR, TMEM170A, TBC1D10B, CCDC39, PODN,
OSBP, HSH2D, WDR18, KRT79, CTDSP2, USP27X, TRPS1, SEC22A, PLPBP, NCKAP1, HOXA7, NEIL3, NYAP1, ZNF648, ALAS1, RCVRN, RRP12, PCK2, SHTN1, INIP, TMEM138, WNT8A, PTDSS2, MYO9B, ZNF697,
ZSWIM8, ARSB, CCT2, RNF25, PSPH, NEURL4, SOX6, ASTL, HACD1, MZB1, SIGLEC10, GON4L, DDX54, SPRY1, FNDC4, FBXO45, ERF, HSD3B7, CEP152, NTMT1, CNRIP1, MAFF, HSD17B10, OGA, GOPC,
ZBTB26, TFDP2, GATB, ARF1, NCOA2, SSBP2, PREP, DDHD2, RNF130, CYBA, CLDN9, RBM10, REXO2, FGD2, CAVIN2, BHLHE23, DCAF7, DZIP1L, ZDHHC21, PDK1, MCRIP2, KIF27, NTF3, TFIP11, BTAF1,
MINDY2, TBC1D19, ARHGEF9, ZNF281, CPE, RTP4, ZFP82, SSTR1, SLC19A2, BCL2L2, ZFP92, DRC4, SLC2A3, SLC6A17, RADX, USP10, ZNF395, STN1, PCLAF, MMP3, ZNF512B, NFKBIZ, MED20, EEIG1, KRT23,
SNX12, DIO3, FSD2, ZBTB7B, MACROD2, YME1L1, PRPF39, PTPRK, SRBD1, LHX2, TERF1, PCDHA12, HTRA4, HTR4, TMEM217, SPPL3, SOCS2, MTA1, CTPS2, RAB4B, ARID4B, ELP6, BMP5, GZF1, DDX42,
SPRYD4, CCN3, DNAH5, HSD3B1, GARIN1B, ABHD6, PTCRA, TAMM41, FKBP6, SLC51B, ARHGEF28, DCN, LIG4, STRA8, PALM2AKAP2, ZDHHC1, SOBP, PRKCE, ENSA, FLVCR1, DOCK3, CORO1A, TRAPPC6B, CCDC191, WAC,
ANKRD46, CYP4A22, CYB561, FBRS, AADAC, BCAT2, LTF, PRSS38, DAP3, HORMAD2, LACC1, PATZ1, ZBTB48, MTR, USH1C, PIGA, CD300LB, MYH11, RAC1, PARP3, FKRP, PDE4A, C12orf42, IL2RG, CCNY,
SUCNR1, NTSR1, CHST9, SLC27A5, ANKS3, PQBP1, ADCY8, PYGO2, AIPL1, FH, HIF1A, AFDN, FBXO22, MRPL44, SNX10, LRFN4, VAMP4, ZBTB10, SLC38A7, IFT22, UNCX, FKBP14, TBX3, CLIC5, CNEP1R1,
UGT1A3, CETN3, BRPF3, CTSA, TAF7L, TBL1X, ENTPD6, CIMAP1D, BID, CAPN15, RNF122, TMEM144, EFNA2, NUB1, UBIAD1, PALS1, RIPOR2, TTLL1, TMC6, NVL, CD40, SSH1, HIC1, COX16, PAX9,
PRKCZ, TWSG1, CKAP2, DCBLD2, PIAS4, TICRR, NOX3, GPR85, VCP, ERP27, SLC25A44, TNNI3, PYGO1, VSIG8, FGR, ZC3H4, FBXL5, SIRT3, ADCY3, PHF10, TPP1, C1orf115, ENTPD7, ADGRB1, BAG5,
CASTOR1, EDF1, NME4, MYH3, ASF1B, ROS1, OTOA, CD44, PBX2, C5, USP1, AP3B1, SCN2A, YLPM1, TNXB, IRX6, IQCC, SPOUT1, TP53I11, MAP3K12, SMAGP, KCNV2, LMX1B, RSF1, MAMSTR,
RSRC1, C1orf74, CDH20, ARF4, TTC5, ACTR1B, ANAPC13, CRACR2B, AGTR1, YJU2, ATP2A2, GSK3B, GARIN5A, ARTN, SPMIP8, BIRC7, SBF1, ITIH1, RGS7BP, IGFBPL1, NAGA, RCOR1, DCT, SLC3A2, TUT1,
FNDC10, TRPM8, PGCKA1, SERPINB4, MYO3B, CNTNAP3, CBY3, MAPK3, CCDC59, NAPA, DMWD, CLHC1, PNLIPRP1, DHRS4, SLC30A1, LYSMD4, NUDT14, ATP10A, SUGCT, RBPJL, ATG16L1, BIN3, APBB1IP, TWF2, SYS1,
TVP23B, ABTB1, TRIM25, UBALD1, CHTF8, TCEAL5, FBXO6, CABIN1, ARL11, FAM135B, MARCHF4, CALML5, MRPL55, GNPNAT1, SMARCE1, SRPX, FETUB, OLFML2B, FGF12, CRACR2A, TWIST2, COX6B2, NAA60, CDKN2B, DHX32,
RBM39, ELK1, MCM5, TICAM2, RRP7A, NFU1, CDC34, LIPN, ZBTB18, C1orf210, SLC10A7, CBR1, TBL1XR1, ECI1, OFD1, MEGF8, G6PC2, HNRNPD, OLFML3, PTPN14, SLC44A3, HINT2, AVPR2, SH3BP4, ADAM7,
XKR7, GATA6, MRPL27, ADRM1, FFAR2, SPSB3, CCDC171, TRARG1, ACVR2A, ADCY6, RPS7, MTCL3, NOC2L, BMAL2, CEP95, ING4, TAFA2, CTF1, PKM, MREG, FDFT1, ZBTB35, RICTOR, SERPINI1, IL4R,
CCDC182, TRRAP, ARNT2, LAMTOR1, FOXG1, COX17, MCU, CD207, LRRC52, MPL, CABCOCO1, ODR4, IFNGR1, ARHGEF5, BKGD, EPHB4, R3HDM4, PGM2, RAB19, S100A9, APOM, MTMR6, NOP56, DOK2, SCNN1A,
GNPTAB, IL13, ATAD1, MRPS31, ARHGDIA, LRRN4, SLC27A3, DDX39B, DTX3, CHMP1A, CLEC11A, EPHA5, TENM4, STRIP1, PTGIS, ANKRD10, RAB27A, MALSU1, ANGPT2, CHCHD6, CLDN18, SSU72, KIF22, NOL10, CLINT1,
SERPINA5, CILK1, TRIM38, GCK, DNAAF6, FNDC3A, IP6K3, SMIM24, ORC4, JAML, TMEM177, BTBD9, ZNF879, KCNC4, L3MBTL1, HERC4, TRAM2, CDH10, TGFBRAP1, ZNF280B, KIFAP3, KIF4A, MLIP, HS6ST1, ST3GAL5,
ENOPH1, DSTN, SPAM1, PRICKLE3, TFDP1, RING1, ALG14, ING2, LINGO2, CD1D, ABCB4, SLC25A32, TRIB2, PER2, VTA1, EIF3H, SPMIP3, ZNF322, NEIL1, GLE1, OGFOD1, FOXB1, MYOG, UCMA, JPT1,
DMC1, AUNIP, SLAMF1, AOC3, FMO4, LARGE1, P3H1, B4GALNT3, PCNX4, CREM, NOAZFP, EIF3G, RAB7A, JMJD4, ATP5MF-PTCD1, TNFRSF12A, SKIC3, HPS4, OTOL1, HSPB6, LRRC18, ZNF239, HEXA, VAMP8, FOXF2,
AZGP1, SERTM1, WWTR1, GPR45, TBX20, DDX60, PLXND1, FAHD1, HAX1, PCNX1, CLSPN, MAN2B1, LILRB3, LANCL1, KCNA7, ENDOV, CENPE, PDGFA, PRNP, MGAM, NEURL1B, ZNF446, SHISAL2B, SH2D1B, PSMD10,
PAK2, ELAVL1, KANSL1, FHIP1B, TMEM121B, RP2, PPAN, SFXN3, FGL1, CHURC1, RNF166, ASB5, ACTC1, PTK7, WWC2, BTLA, VRK1, E2F4, SI, EPC1, AP3M2, TLE6, PCDHGA11, TFPT, INHBE,
AQR, CAMKK1, FAM167B, GP1BA, E2F2, PFKFB4, RNFT2, CAMK2A, TIMP2, ZMYM6, RNF217, ADGRL1, CLN6, MKLN1, GINS3, KCNG1, COMMD10, TOPBP1, CCDC146, DPF2, TIMD4, EIF2B2, FIMP1, ZNF787, C1QTNF9B,
EIF2B1, ARGLU1, EPB42, MANSC4, HAND1, PLPP6, R3HCC1L, XPOT, BIRC6, DNAJC28, SCN11A, WARS1, RASAL1, ITPRID1, REPS2, ADAD2, CHEK1, CCDC137, NLGN2, ACTRT2, FOXN4, PSMD2, PRCP, GPR171, ZNF277,
PIBF1, SLC16A14, CNIH4, GLI3, MTBP, ZNF212, UEVLD, ARID3A, LDB2, PDE4B, FGF6, UCP1, HOXC13, EBAG9, UQCC4, CLTA, HSPA14, ANO9, RCHY1, MTMR1, SLC8A1, ZHX3, GRB7, PCDHGA12, ITGA2B,
MEP1B, DCAF5, SRGAP3, SPRR1A, DRC10, ANKZF1, RAB27B, PPP1R1A, NLN, ZC3H18, TMT1B, DCAF12, SSNA1, SPIN1, CD19, MGST3, CDAN1, COA5, FERD3L, EBNA1BP2, SLC19A3, RBM45, LRRC8B, ZNF593, NCAN,
CBR4, TRIM3, KRABD3, SLC26A2, CAMKMT, FZD3, COL23A1, CAMK2D, HBS1L, FGF2, KIF21B, MARCHF9, MPP2, NANOS2, POLD4, SMG6, RPUSD4, CMSS1, USP20, PRELID3B, PHF23, BACH2, ACER1, TRAF7, DGKK,
SNX5, CABLES1, KHDRBS1, PCDHGB1, SLC35A4, CLCN2, PGM5, TSPAN32, ATP6V0D2, TNRC6C, CCT7, RTL4, WSB2, SLF2, GCKR, CSNK1G3, TRUB2, CPNE6, SPRY4, DCBLD1, ENY2, ARX, SPATA2, TEX264, TNNT3,
GAB3, TMEM154, CFDP1, LRWD1, DRC7, KCNRG, CACTIN, PRKRIP1, PRELID2, FBXL9P, AKAP11, FAM120B, ZNF346, PLBD1, PGM2L1, FANCG, ALG10, GUCA1B, CELF4, WDR74, KCTD6, LIME1, TCERG1, MYBBP1A, CNPY3,
TMEM11, HOXD1, ABRA, ANKRA2, ZNF226, TSPAN13, ZBTB22, ADGRA1, AP3M1, CSRNP1, KLHDC2, LYPD8, C4orf33, GATA4, SCLY, LZTS1, EXD2, ARB2A, WDR13, LAT2, NIBAN1, TTYH3, SPDL1, SLC60A2, NSMCE4A,
GPR174, VASH1, GXYLT1, ZNF282, ARHGAP32, LHPP, ZNF24, TOB1, PXDN, VPS35, PCTP, LSM10, ACP3, ZBTB2, MPDU1, CD4, BBLN, SERPINA7, NAIF1, CELF3, SUGP2, TUBA1B, APOA2, PMM1, CHRNA5,
LY96, CCDC54, SLC44A2, MFGE8, UTP18, ADGRL2, PPOX, ADPGK, FAM227B, CREB3L4, TEDC2, TMEM165, SGIP1, MRPL36, PPP1R9B, EMC7, ZNF316, NFATC4, FOXO4, ADPRM, ACVR1, CARD11, PAPOLG, ALG3, SLC35D2,
BPTF, DGLUCY, HNF4A, LAMC2, IFT172, NDUFB10, HSPBP1, CYP8B1, TMEM37, MANBAL, GNAI1, LPCAT3, QTRT1, CTDP1, PTP4A1, L2HGDH, MRPL37, TIPE3, BLTP3B, CEP55, DAP, SMG5, AK9, LRRC73, HAUS2,
XRCC2, LRRC66, RGS3, PEX11A, XRCC1, EPHA6, FADS3, SLC12A7, ZNF496, BMP3, BNIP3L, SPRED3, PRKAR1A, NGRN, POMK, MAP10, RNF181, UCHL5, ABHD16B, ETFDH, DUSP4, TOP3A, TRMT1, SLC25A16, GLOD4,
SREBF2, SLC22A24, FOXN2, ENTREP2, GRM7, NCAM2, NOS3, RPS6KA4, MRPS23, AUP1, C11orf86, BDH2, RHBDL3, FAM90A1, FILIP1, HOXB9, CBLN4, ZNF717, NDUFA7, PLA2G4B, MRAS, FKBP15, PPP4R2, SLC35G6, METTL6,
MAPRE1, ZC3H12B, PPIB, LDAF1, SPHKAP, BCCIP, GDA, NFKBID, SUSD3, CEBPA, KRT28, MTMR10, PPM1D, CACNA1E, BMP4, ATXN7L2, DHX37, PEA15, SMPD4, ZMPSTE24, PIGW, SLC5A1, ZC3H14, EIF3B, PDZD11,
UBR7, NUDT9, PRKCQ, SP110, TPR, SDF2L1, HMBS, LILRA5, GIPC1, TRIM29, COL7A1, TRIR, SMO, PDAP1, ILF2, PDE6H, RASAL3, YIPF3, LAMB1, CCDC70, CYRIB, REEP6, RABL3, TCF4, RPA2,
CNOT1, PCDHGB4, ATXN1, MAMDC2, PELI1, SYT17, WNT9A, RNF146, OCLN, ZNF519, ORC1, PCSK7, BCL2L10, NEO1, PRADC1, IRF2BP1, CRIM1, CDK8, DPCD, OLR1, MAML3, RAI1, ATP2B4, LPAR4, RBM15B,
PRR3, IL16, GALNT2, STK25, HOXD3, B3GNT4, GRM8, NMI, TMLHE, C1RL, CORO2A, AARSD1, TMTC3, ZNF665, STUB1, HSD3B2, GINS4, CPAP, ENDOU, CCNB3, MORF4L2, CEP170B, DGAT2, SLC13A1, HSD17B13,
GHDC, TEX13A, C1QTNF4, TOX4, ANGPTL7, DBX2, GRM2, CNOT2, MVP, PPM1J, RBM12B, GLIS1, TPX2, ALDH1L2, ERCC1, NKAIN1, WDR48, ARID5A, PUM3, CCN2, CCHCR1, NMUR2, ATG14, CNOT6L, TSPAN10,
PPP1R12A, AP5S1, MINDY4, CEP192, TGFBR2, CEP72, METTL1, PSMD4, PRPF38A, GNAO1, PFKFB2, TECPR2, PDLIM7, CACNG1, CHRNA7, OMG, RAPGEF4, FAAH, BIRC5, IZUMO1R, SETD2, MSH3, ESRP1, ABR, ABCC1,
EXPH5, TAX1BP3, TNFRSF17, WDR12, YBX2, CCL5, RNPS1, LPAR2, ISY1-RAB43, SLIT3, SMURF2, NANS, MUS81, ROBO2, PKIG, SAMD7, SEH1L, CAV2, MON1A, TIA1, MED12, FAM229B, ERLEC1, KCNK10, MYO5C,
MXD4, RGS18, E2F3, CCDC169, MYOD1, ATP13A1, TYW5, PADI3, MED10, DMRT1, UBE2R2, CNGA1, RAP2A, DHX33, PRKCI, TCTN3, SRL, SHCBP1L, TAS2R14, INTU, NUDT3, DDX27, TRPV6, CENPH, ZNF560,
PPM1M

Low expression (222):
TPRG1L, LZIC, CD82, VMP1, PHACTR3, KIZ, MCMDC2, CCL11, C11orf65, TBX2, RBL2, CCNDBP1, CPSF1, RBM5, CAB39, SUFU, FBXO28, KRTDAP, PITX1, SFSWAP, RECQL5, OR1L6, SLC4A9, SLC9A1, SERINC5,
UCK2, ZSCAN12, CCDC185, NR1H2, KLK6, ZFHX4, DUSP23, RPS14, DENND4B, MSI1, PTAR1, SHD, FRYL, RAB21, ORMDL1, RTL8C, C9orf152, MAST1, FOXD4, UBE2Z, DNMT3A, NSDHL, GAB1, CKB, PLIN4,
RPL14, UBP1, MOBP, IMPA1, GULP1, VWF, GEMIN7, UTF1, XPR1, RND2, GPRC6A, SFI1, DRAXIN, OR6F1, CSRP2, LIN7C, CERS4, SLC39A13, TOMM20, LPIN1, BPNT2, NOG, MEI4, SSRP1, GALE,
TDRD1, UBE2E2, ATRAID, ARL3, BCAN, SCG2, DHRS13, CSRP1, THEM5, DCLRE1B, PPM1B, RPL5, RMP64, DENND5A, SLC26A3, GOLGB1, ESD, TEDDM1, DDR1, BHLHE40, OR52H1, MFAP1, TNS1, EIF4G1, LINGO4,
SPAG4, PLCB4, RPS10, PON3, ACYP2, DYNC1H1, FLT1, PSEN1, OCEL1, MIDN, NOVA1, ACBD3, MAP7, PIK3CG, PHB2, SLC43A3, COA8, PPP1R10, NT5C3A, ACTR1A, LDB1, GLP1R, ANGPT4, SLC41A1, COX4I1,
CTRL, OR2B11, DLAT, SVIL, PIP4P2, OSER1, TRAPPC11, MOV10L1, TRIM9, TNS2, LRRC20, AUH, RASL11A, PPA1, EPRS1, SV2A, SPTSSA, FIBP, CRYZL1, KMT5A, SCRN2, ASB9, LRRC3C, PLP2, PTGFR,
SPSB1, FCHSD1, ITGA7, SMARCAL1, SLC10A6, DNMT1, MB21D2, LTBP1, SIN3B, IMP3, JAK3, PLEKHG2, ARHGAP21, SLC27A4, PFDN5, KCNJ10, TALDO1, RCAN2, NPEPL1, RAD9A, AHR, ZNF251, HOXB4, SIGLEC8, HDAC8,
PDHB, TTYH2, SRP72, RARRES2, FBXO33, PHLDB2, ALMS1, LPAR1, TAGLN3, TMBIM1, KLHL32, MARCHF8, TTC39A, PKN2, ACVR2B, FRS2, IGF2BP1, HABP4, SF3B2, CHMP4C, EXTL2, AWAT2, COL12A1, CKAP5, KCNA1,
DAAM1, RNF103, NUDT4, CAPZB, PEX3, PCDHB2, TRIP4, FRMPD4, ANAPC5, SH3D19, H3C8, STOML2, ITGAD, OSBPL9, DOCK10, CAP1, RAB31, ATP5PB, NINJ2, SLC5A9, BMP6, GSTZ1
